Disease: Bardet-Biedl syndrome 21
Species: Homo sapiens
Database: Alliance of Genome Resources disease annotations
Description: A Bardet-Biedl syndrome that is characterized by obesity, postaxial polydactyly, retinal degeneration, and mild cognitive impairment and that has material basis in homozygous mutation in the C8ORF37 gene on chromosome 8q22.
Identifier: DOID:0081010
Synonyms: BBS21
Parent terms: is a Bardet-Biedl syndrome
Evidence codes: IAGP association of genotype and phenotype

Associated genes (1):
- CFAP418 (cilia and flagella associated protein 418): implicated, IAGP
